Disease: malignant peripheral nerve sheath tumor
Species: Rattus norvegicus
Database: Alliance of Genome Resources disease annotations
Identifier: DOID:5940
Synonyms: malignant neoplasm of the peripheral nerve sheath; malignant peripheral nerve sheath tumors
Parent terms: is a peripheral nerve sheath neoplasm; is a peripheral nerve schwannoma
Evidence codes: IEA electronic annotation

Associated genes (2):
- Tp53 (tumor protein p53): implicated via orthology, IEA based on tp53 (Dre)
- Kdm4b (lysine demethylase 4B): implicated via orthology, IEA based on KDM4B (Hsa)
